GO term: adult behavior
Species: Xenopus tropicalis
Database: Gene Ontology annotations
Description: Behavior in a fully developed and mature organism.
Identifier: GO:0030534
Synonyms: adult behavioral response to stimulus; adult behaviour; adult behavioural response to stimulus
Parent terms: is a behavior
Child terms with annotated genes: adult feeding behavior (7); adult locomotory behavior (4); behavioral response to ethanol (1)
Aspect: biological process
Evidence codes: IBA biological aspect of ancestor

Genes annotated directly (3):
- nrxn3 (neurexin 3): involved in, IBA
- nrxn2 (neurexin 2): involved in, IBA
- nrxn1 (neurexin 1): involved in, IBA

Further genes annotated to more specific terms (12):
- dbh (dopamine beta-hydroxylase (dopamine beta-monooxygenase))
- LOC116406646 (cocaine- and amphetamine-regulated transcript protein-like)
- sez6l2 (seizure related 6 homolog like 2)
- agrp (agouti related neuropeptide)
- MGC145330 (uncharacterized protein MGC145330)
- LOC116406645 (cocaine- and amphetamine-regulated transcript protein-like)
- sez6l (seizure related 6 homolog-like)
- LOC100492550 (cocaine- and amphetamine-regulated transcript protein)
- dmrt3 (doublesex and mab-3 related transcription factor 3)
- cartptl (CART prepropeptide like)
- btbd9 (BTB (POZ) domain containing 9)
- cartpt (CART prepropeptide)
